# Decreased calvarial ossification

Organism: Homo sapiens
Source: Human Phenotype Ontology gene annotations

Abnormal reduction in ossification of the calvaria (roof of the skull consisting of the frontal bone, parietal bones, temporal bones, and occipital bone).

Genes with this phenotype in their diseases (17):
- INTU (inturned planar cell polarity protein): short-rib thoracic dysplasia 20 with polydactyly (OMIM:617925, 2/2)
- SERPINH1 (serpin family H member 1): osteogenesis imperfecta type 10 (OMIM:613848, 1/1)
- FIG4 (FIG4 phosphoinositide 5-phosphatase): Yunis-Varon syndrome (OMIM:216340, 1/2)
- LAMA5 (laminin subunit alpha 5): bent bone dysplasia syndrome 2 (OMIM:620076, 3/3)
- ZMPSTE24 (zinc metallopeptidase STE24): restrictive dermopathy 1 (OMIM:275210)
- P3H1 (prolyl 3-hydroxylase 1): osteogenesis imperfecta type 8 (OMIM:610915, 2/4)
- WNT7A (Wnt family member 7A): phocomelia, Schinzel type (OMIM:276820)
- TXNDC15 (thioredoxin domain containing 15): meckel syndrome 14 (OMIM:619879, 1/1)
- IFT43 (intraflagellar transport 43): short-rib thoracic dysplasia 18 with polydactyly (OMIM:617866, 1/2)
- FGFR2 (fibroblast growth factor receptor 2): bent bone dysplasia syndrome 1 (OMIM:614592, 4/4); FGFR2-related bent bone dysplasia (ORPHA:313855, very frequent)
- COL1A2 (collagen type I alpha 2 chain): osteogenesis imperfecta type 3 (OMIM:259420)
- COL1A1 (collagen type I alpha 1 chain): osteogenesis imperfecta type 3 (OMIM:259420)
- PPP3CA (protein phosphatase 3 catalytic subunit alpha): arthrogryposis, cleft palate, craniosynostosis, and impaired intellectual development (OMIM:618265, 1/1)
- CRTAP (cartilage associated protein): osteogenesis imperfecta type 7 (OMIM:610682)
- CREB3L1 (cAMP responsive element binding protein 3 like 1): osteogenesis imperfecta type 16 (OMIM:616229, 3/3)
- ALPL (alkaline phosphatase, biomineralization associated): infantile hypophosphatasia (OMIM:241500)
- PPIB (peptidylprolyl isomerase B): osteogenesis imperfecta type 9 (OMIM:259440)

Further genes annotated to more specific terms (1):
CHUK

Identifier: HP:0005474
Synonyms: Poorly ossified calvaria; Poorly ossified calvarium; Soft calvaria; Soft skullcap; Undermineralized calvarium
Parent terms: is a Abnormal calvaria morphology; is a Decreased skull ossification
Child terms with annotated genes: Absent ossification of calvaria (3)
